GO term: intrinsic apoptotic signaling pathway in response to hypoxia
Species: Rattus norvegicus
Database: Gene Ontology annotations
Description: The series of molecular signals in which an intracellular signal is conveyed to trigger the apoptotic death of a cell. The pathway is induced in response to hypoxia (lowered oxygen tension). Hypoxia, defined as a decline in O2 levels below normoxic levels of 20.8 - 20.95%, results in metabolic adaptation at both the cellular and organismal level. The pathway ends when the execution phase of apoptosis is triggered.
Identifier: GO:1990144
Parent terms: is a intrinsic apoptotic signaling pathway; part of cellular response to hypoxia
Aspect: biological process
Evidence codes: IEA electronic annotation; ISO sequence orthology

Genes annotated directly (3):
- Atf2 (activating transcription factor 2): involved in, ISO
- Bnip3 (BCL2 interacting protein 3): involved in, IEA; ISO
- Tp53 (tumor protein p53): acts upstream of or within, ISO
